snoRNA guided rRNA pseudouridine synthesis abolished at specific site
Schizosaccharomyces pombe, PomBase single-locus phenotype annotations

A cellular process phenotype in which the intramolecular conversion of uridine to pseudouridine does not occur at a specific site in an rRNA molecule that is normally modified.

Identifier: FYPO:0003699
Parent terms: is a abnormal snRNA modification

Genes whose perturbation gives this phenotype (10):
- snR90 (ncRNA): snR90delta (deletion, gel electrophoresis) PMID:15716270
- snR33 (ncRNA): snR33delta (deletion, gel electrophoresis) PMID:15716270
- snR91 (ncRNA): snR91delta (deletion, gel electrophoresis) PMID:15716270
- snR42 (ncRNA): snR42delta (deletion, gel electrophoresis) PMID:15716270
- snR36 (ncRNA): snR36delta (deletion, gel electrophoresis) PMID:15716270
- snR94 (ncRNA): snR94delta (deletion, gel electrophoresis) PMID:15716270
- snR92 (ncRNA): snR92delta (deletion, gel electrophoresis) PMID:15716270
- snR93 (ncRNA): snR93delta (deletion, gel electrophoresis) PMID:15716270
- snR10 (ncRNA): snR10delta (deletion, gel electrophoresis) PMID:15716270
- snR3 (ncRNA): snR3delta (deletion, gel electrophoresis) PMID:15716270
